rough endoplasmic reticulum
Drosophila melanogaster, Gene Ontology annotations

The rough (or granular) endoplasmic reticulum (ER) has ribosomes adhering to the outer surface; the ribosomes are the site of translation of the mRNA for those proteins which are either to be retained within the cisternae (ER-resident proteins), the proteins of the lysosomes, or the proteins destined for export from the cell. Glycoproteins undergo their initial glycosylation within the cisternae.

Identifier: GO:0005791
Synonyms: RER; rough ER
Parent terms: is a endoplasmic reticulum
Child terms with annotated genes: rough endoplasmic reticulum membrane (15)
Aspect: cellular component
Evidence codes: IDA direct assay; IEA electronic annotation; ISS sequence or structural similarity

Genes annotated directly (6):
- PQBP1 (Poly-glutamine tract binding protein 1): located in, IDA PMID:26002102
- Pdi (Protein disulfide isomerase): located in, IDA PMID:17327273
- Uggt (UDP-glucose-glycoprotein glucosyltransferase): located in, IDA PMID:11535823
- Sec61alpha (Sec61 alpha subunit): located in, IDA PMID:17327273
- CG15651 (uncharacterized protein): located in, ISS
- CG31678 (uncharacterized protein): located in, ISS

Genes annotated directly: located in, ISS; IEA (4):
RpS21, RpS23, RpS26, RpS29

Further genes annotated to more specific terms (13):
- Sec63 (Secretory 63)
- SrpRalpha (Signal recognition particle receptor alpha)
- Trp1 (Translocation protein 1)
- CG8860 (uncharacterized protein)
- CG30389 (uncharacterized protein)
- Sec71 (Secretory 71)
- CG13426 (uncharacterized protein)
- fwd (four wheel drive)
- bif (bifocal)
- Sec61gamma (Sec61 gamma subunit)
- Sec61beta (Sec61 beta subunit)
- CG17593 (uncharacterized protein)
- SrpRbeta (Signal recognition particle receptor beta)
